GO term: CCU codon-amino acid adaptor activity
Species: Candida parapsilosis CDC317
Database: Gene Ontology annotations
Description: A triplet codon-amino acid adaptor activity that recognizes a CCU codon.
Identifier: GO:0033421
Synonyms: CCT codon-amino acid adaptor activity
Parent terms: is a triplet codon-amino acid adaptor activity
Aspect: molecular function
Evidence codes: ISM sequence model

Genes annotated directly (1):
- tP(AGG)1: enables, ISM PMID:9023104
